Organism: Homo sapiens
Source: KEA3, mentha library
Content: binding partners from mentha

Interacting proteins (6):
NPPB, CDC37, NPPC, HSP90AB1, NPPA, MOV10

Kinase: NPR2 (natriuretic peptide receptor 2)
